AFAP1
Homo sapiens, Enrichr library huMAP

Set type: proteins that physically interact with the named protein or belong to its complex
Resource: http://proteincomplexes.org/

Genes (12):
- SPTBN1 (spectrin beta, non-erythrocytic 1)
- MYO5A (myosin VA)
- CORO1C (coronin 1C)
- NEXN (nexilin F-actin binding protein)
- SORBS2 (sorbin and SH3 domain containing 2)
- ABLIM1 (actin binding LIM protein 1)
- LIMA1 (LIM domain and actin binding 1)
- MYH9 (myosin heavy chain 9)
- TWF1 (twinfilin actin binding protein 1)
- COBL (cordon-bleu WH2 repeat protein)
- PALM2AKAP2 (PALM2 and AKAP2 fusion)
- MYO5B (myosin VB)
